GO term: maintenance of protein localization at cell tip
Species: Rattus norvegicus
Database: Gene Ontology annotations
Description: Any process in which localization of a protein is maintained at the cell tip.
Identifier: GO:0099017
Synonyms: maintenance of protein location at cell tip
Parent terms: is a maintenance of protein location in cell
Aspect: biological process
Evidence codes: IEA electronic annotation; ISO sequence orthology; ISS sequence or structural similarity

Genes annotated directly (1):
- Pkp2 (plakophilin 2): involved in, ISS; IEA; ISO
